# Caudal mesoderm, Embryos

Organism: Mus musculus
Source: singleCellBase
Tissue: Embryos

Markers, PMID 30787436 (2):
Cdx1 Cdx2

Papers: A single-cell molecular map of Mouse gastrulation and early organogenesis
